Compound: SK-7041
Species: Homo sapiens
Database: Probes & Drugs

Targets (11):
- HDAC4 (histone deacetylase 4): cellular pActivity 6.76
- HDAC3 (histone deacetylase 3): cellular pActivity 6.76
- HDAC2 (histone deacetylase 2): cellular pActivity 6.76
- HDAC5 (histone deacetylase 5): cellular pActivity 6.76
- HDAC8 (histone deacetylase 8): cellular pActivity 6.76
- HDAC7 (histone deacetylase 7): cellular pActivity 6.76
- HDAC10 (histone deacetylase 10): cellular pActivity 6.76
- HDAC9 (histone deacetylase 9): cellular pActivity 6.76
- HDAC6 (histone deacetylase 6): cellular pActivity 6.76
- HDAC1 (histone deacetylase 1): cellular pActivity 6.76
- HDAC11 (histone deacetylase 11): cellular pActivity 6.76
